# GGGGGCG

Organism: Homo sapiens
Source: miEAA, miRBase Seed family mature

microRNAs (3):
hsa-miR-1237-5p, hsa-miR-4488, hsa-miR-4697-5p
